Compound: WAY-381953
Species: Homo sapiens
Database: Probes & Drugs

Targets (7):
- ALDH1A1 (aldehyde dehydrogenase 1 family member A1): biochemical pActivity 5.45
- HTT (huntingtin): biochemical pActivity 4.75
- LEF: biochemical pActivity 5.5
- MAPK1 (mitogen-activated protein kinase 1): biochemical pActivity 4.8
- NPSR1 (neuropeptide S receptor 1): biochemical pActivity 4.9
- RORC (RAR related orphan receptor C): biochemical pActivity 4.5
- TSHR (thyroid stimulating hormone receptor): biochemical pActivity 4.8
